Organism: Nakaseomyces glabratus CBS 138
Source: Candida Genome Database phenotype annotations

Genes whose perturbation gives this phenotype (1):
- ISR1 (putative protein kinase ISR1): overexpression, haploid, classical genetics, After 1 day on medium containing GlcNAc PMID:41769087

Phenotype: resistance to chemicals: increased (Congo Red)
Parent terms: is a resistance to chemicals: increased
